campylobacteriosis
Rattus norvegicus, Rat Genome Database disease ontology annotations

A primary bacterial infectious disease that results in infection located in intestine, has material basis in Campylobacter jejuni, which is transmitted by ingestion of contaminated food or water or transmitted by contact with infected people or animals. The infection has symptom diarrhea or has symptom dysentery, has symptom abdominal cramps and pain, and has symptom fever.

Identifier: DOID:13622
Synonyms: Campylobacter Infection; Campylobacter Infections
Parent terms: is a gastroenteritis; is a Gram-Negative Bacterial Infections
Evidence codes: ISO sequence orthology

Genes annotated directly (3):
- Il23a (interleukin 23 subunit alpha): ISO PMID:27322540; ISO PMID:27385977
- Pik3cg (phosphatidylinositol-4,5-bisphosphate 3-kinase, catalytic subunit gamma): treatment, ISO PMID:23180818
- Slc11a1 (solute carrier family 11 member 1): ISO PMID:18656410
